Organism: Homo sapiens
Source: Rat Genome Database disease ontology annotations
Evidence codes: ISO sequence orthology

Genes annotated directly (12):
- CLU (clusterin): ISO PMID:10800205
- ADCYAP1 (adenylate cyclase activating polypeptide 1): ISO PMID:19427307
- CTSS (cathepsin S): ISO PMID:17539023
- NDUFA5 (NADH:ubiquinone oxidoreductase subunit A5): ISO PMID:8875451
- CD59 (CD59 molecule (CD59 blood group)): ISO PMID:9846834
- GFRA1 (GDNF family receptor alpha 1): ISO PMID:9582449
- MT3 (metallothionein 3): treatment, ISO PMID:14625437
- RET (ret proto-oncogene): ISO PMID:9582449
- HGF (hepatocyte growth factor): treatment, ISO PMID:21562589
- CCR3 (C-C motif chemokine receptor 3): ISO PMID:19922414
- ATF2 (activating transcription factor 2): ISO PMID:9813301
- CSF1 (colony stimulating factor 1): ISO PMID:20831658

Disease: Facial Nerve Injuries
Traumatic injuries to the facial nerve. This may result in FACIAL PARALYSIS, decreased lacrimation and salivation, and loss of taste sensation in the anterior tongue. The nerve may regenerate and reform its original pattern of innervation, or regenerate aberrantly, resulting in inappropriate lacrimation in response to gustatory stimuli (e.g., 'crocodile tears') and other syndromes.
Identifier: DOID:9004001
Synonyms: Cranial Nerve VII Injuries; Facial Nerve Avulsion; Facial Nerve Injury; Facial Nerve Trauma; Seventh Cranial Nerve Injuries; Traumatic Facial Neuropathy
Parent terms: is a facial nerve disease; is a Cranial Nerve Injuries
